Glycogenosis, Type IC
Rattus norvegicus, PathWhiz, Enrichment Map gene sets

Identifier: PW122118
Note: members projected from human orthologs

Genes (14):
- Aldoa (aldolase, fructose-bisphosphate A)
- Eno1 (enolase 1)
- Fbp1 (fructose-bisphosphatase 1)
- G6pc1 (glucose-6-phosphatase catalytic subunit 1)
- Galm (galactose mutarotase)
- Gpi (glucose-6-phosphate isomerase)
- Hk2 (hexokinase 2)
- Mdh2 (malate dehydrogenase 2)
- Mpc1 (mitochondrial pyruvate carrier 1)
- Pank4 (pantothenate kinase 4)
- Pck1 (phosphoenolpyruvate carboxykinase 1)
- Pgam2 (phosphoglycerate mutase 2)
- Slc25a11 (solute carrier family 25 member 11)
- Tpi1l2 (triosephosphate isomerase 1 like 2)
